# GLRVL

Organism: Caenorhabditis elegans
Source: WormBase anatomy annotations

Set of six cells that form a thin cylindrical sheet between pharynx and ring neuropile; no chemical synapses, but gap junctions with muscle arms and RME motor neurons

Genes expressed here (12):
- dig-1 (Mesocentin): WBPaper00028377 | enriched, WBPaper00061340; WBPaper00065841
- dop-2 (Dopamine receptor 2): WBPaper00060815 | enriched, WBPaper00065841
- egl-6 (G-protein coupled receptors family 1 profile domain-containing protein): WBPaper00032201 | enriched, WBPaper00065841
- emb-9 (Collagen alpha-1(IV) chain): WBPaper00002813 | enriched, WBPaper00065841
- fbl-1 (Fibulin-1): WBPaper00026765 | enriched, WBPaper00065841
- let-2 (Collagen alpha-2(IV) chain): WBPaper00002813 | enriched, WBPaper00065841
- lgc-55 (Ligand-Gated ion Channel): WBPaper00034683 | enriched, WBPaper00065841
- mig-6 (Papilin): WBPaper00033006 | enriched, WBPaper00061340; WBPaper00065841
- ncam-1 (NCAM (neural cell adhesion molecule) homolog): WBPaper00033047
- nep-2 (Neprilysin-2): WBPaper00037677 | enriched, WBPaper00065841
- snf-11 (Transporter): WBPaper00050266 | enriched, WBPaper00065841
- unc-46 (Lysosome-associated membrane glycoprotein 5): WBPaper00050266

Genes expressed here: enriched, WBPaper00061340 (259):
abts-1 acl-12 acs-12 adh-1 adm-2 air-1 air-2 aqp-2 atf-6 attf-4 best-19 C01A2.1 C03A3.1 C05D12.7 C05D9.3 C08B11.9 C09G4.4 C26B2.8 C27A7.5 C36A4.10 C36A4.11 C40A11.4 C40A11.6 C44B12.9 C44C10.7
C46F2.1 C50F2.7 C50F4.6 C53D5.1 C55A1.6 C55B6.7 C56G2.5 cav-1 ccg-1 cdl-1 ced-8 cgef-1 chdp-1 ckb-2 cogc-8 cope-1 cpd-2 cpf-1 cpi-2 crh-2 cyd-1 cye-1 D1022.4 D2045.7 del-4
dhhc-1 div-1 dnbp-1 dve-1 E02H4.4 efl-3 egal-1 egl-18 egl-44 elt-6 epc-1 epic-1 erh-2 eva-1 exc-9 F11D5.5 F13E9.11 F17C11.4 F19B10.1 F19B10.10 F26A1.7 F26B1.1 F28F9.2 F30F8.10 F31D5.6
F35B3.7 F36D4.5 F39B2.3 F40H3.3 F47B8.2 F52D2.7 F54E7.9 F56A8.5 F58F12.3 fan-1 fbxa-41 fbxb-15 fbxb-16 fbxb-88 fbxc-51 fbxl-2 fkh-7 flp-25 fubl-1 gcna-1 gcy-22 glb-32 gldi-4 gly-20 H01G02.3
hda-2 hil-2 hil-3 hil-5 hil-7 hinf-1 his-24 hlh-2 hmg-1.2 hnd-1 hrpa-1 hst-3.1 htz-1 hyl-2 ify-1 inos-1 ins-18 inx-3 irld-34 K02D3.1 K04H4.5 K05C4.3 K06B9.6 kbp-2 klp-19
knl-1 knl-2 lam-1 lam-3 let-607 lgc-11 lgc-13 lgc-25 lido-10 lido-11 lido-12 lido-6 lido-8 lido-9 M02B1.3 M03D4.4 M03E7.1 M03E7.2 M106.8 M176.5 madf-8 magi-1 maph-1.3 marc-4 mcp-1
mdt-30 mig-10 mix-1 miz-1 ncl-1 ndc-80 nep-21 nex-2 nid-1 nssp-35 nssp-57 nssp-84 nte-2 nxt-1 orai-1 pacs-1 phf-10 pif-1 plr-1 pnk-1 pold-2 polk-1 pqn-75 ptp-3 ptrn-1
R03E9.2 R13D11.4 ras-1 rba-1 rfc-1 rfc-3 rsa-2 sac-2 sas-5 sax-7 sbp-1 set-1 set-30 sfrp-1 sld-2 smp-2 sms-1 sodh-2 spd-2 spig-12 sqv-5 srgp-1 srh-113 srh-271 srx-76
str-94 swsn-7 syd-9 T02G6.4 T05H10.4 T07F12.4 T09B4.5 T10B11.8 T10E9.1 T10E9.2 T22B7.7 T25G12.11 T26C12.3 T27A1.2 T28B8.1 tag-275 tbck-1 tbx-2 tbx-7 tgn-38 tmed-13 tol-1 trx-4 tth-1 ttr-21
ttyh-1 uev-1 ugt-24 VC27A7L.1 W03G11.2 W04A8.1 W04H10.1 W04H10.2 W04H10.5 W09H1.4 xbp-1 Y116A8C.3 Y41D4A.4 Y42H9B.3 Y45G5AM.7 Y46G5A.8 Y54F10BM.12 Y54G9A.9 Y54H5A.2 Y66D12A.13 Y69A2AR.28 Y73F4A.1 Y73F4A.2 Y75B8A.18 Y7A5A.8
ZC449.4 ZC449.5 ZC8.6 zen-4 zig-10 zig-8 ZK177.11 ZK380.5 zyg-1

Genes expressed here: enriched, WBPaper00061340; WBPaper00065841 (39):
- F41G4.8 (uncharacterized protein)
- hot-5 (Homolog of Odr-2 (Two))
- F40A3.4 (Envelope glycoprotein N)
- zag-1 (Zinc finger E-box-binding homeobox protein zag-1)
- F32E10.8 (Low-density lipoprotein receptor domain class A)
- fox-1 (Sex determination protein fox-1)
- gei-18 (GEX Interacting protein)
- F28H7.2 (DeHydrogenases, Short chain)
- idpa-2 (Intrinsically Disordered Protein, class A)
- Y59C2A.1 (Peptidase M14 domain-containing protein)
- Y73F8A.26 (Leprecan-like alpha-helical domain-containing protein)
- unc-30 (Homeobox domain-containing protein;Homeobox protein unc-30)
- tag-272 (AGC-kinase C-terminal domain-containing protein;Structural protein)
- flp-10 (FMRF-Like Peptide)
- C56C10.9 (45 kDa calcium-binding protein)
- srr-3 (Gustatory receptor)
- fkh-2 (Forkhead box protein fkh-2)
- gly-18 (GLYcosylation related)
- pll-1 (Phosphoinositide phospholipase C)
- W02B3.4 (uncharacterized protein)
- C44B12.3 (8 kDa glycoprotein)
- plc-1 (1-phosphatidylinositol 4,5-bisphosphate phosphodiesterase epsilon-1;Phosphoinositide phospholipase C)
- F13D12.10 (MARVEL domain-containing protein)
- eat-20 (Abnormal pharyngeal pumping eat-20)
- mnp-1 (Matrix non-peptidase homolog 1)
- sup-12 (RRM domain-containing protein)
- fkb-5 (peptidylprolyl isomerase)
- kal-1 (WAP-type 'four-disulfide core)
- T14B4.9 (Core-2/I-Branching enzyme)
- C05G5.5 (Metalloprotease TIKI homolog)
- F30F8.9 (Letm1 RBD domain-containing protein)
- calu-1 (EF-hand domain-containing protein;Reticulocalbin-3)
- let-381 (Forkhead box protein F)
- C17H12.5 (Tyrosine-protein phosphatase domain-containing protein)
- dep-1 (Receptor-type tyrosine-protein phosphatase dep-1)
- smp-1 (Sema domain-containing protein;Semaphorin-1A)
- rig-6 (Contactin rig-6)
- tor-1 (Torsin)
- rhgf-1 (Guanine nucleotide exchange factor)

Genes expressed here: enriched, WBPaper00065841 (340):
lgc-38 T10B10.8 deg-1 T19C3.3 nlp-51 flp-22 F19H6.5 glb-33 zmp-4 hst-3.2 ZK593.9 pef-1 deg-3 T27E4.1 mod-1 Y6B3B.7 rnp-9 ZC317.2 H09G03.1 Y54G2A.16 W07A12.8 npr-19 npr-30 C47E8.3 lon-2
T28A11.3 ctbp-1 F31B12.3 acer-1 cha-1 EGAP1.5 Y82E9BL.9 dbd-12 hbl-1 F16A11.5 T25D10.4 valv-1 Y18H1A.18 npr-22 stg-2 npr-3 egl-2 R03D7.15 C09E7.10 F08G5.3 npr-28 shw-1 inx-19 acc-3 T24D5.2
itm-2 daf-12 tba-8 gly-12 Y61A9LA.7 mom-1 W02H3.3 linc-104 clec-180 glb-3 K07C11.8 C34B2.11 gldi-7 F35D2.3 sem-4 F57B7.2 H03G16.3 C18E9.5 hpo-30 ZC581.3 F10E9.10 lbp-1 F49F1.14 Y76B12C.9 ost-1
frpr-4 avr-14 C47E12.12 F29B9.5 C48B6.9 glb-19 ceh-9 efn-4 gar-3 arrd-6 R02E12.4 T05C12.1 atic-1 F35H12.1 nlr-1 Y65A5A.1 acr-20 ndua-7 hot-1 hot-6 mps-2 frm-8 F35F10.13 acc-4 C13E3.1
nssp-18 efn-2 flp-27 adt-3 twk-16 Y97E10AR.2 ptrg-1 kin-32 pqn-35 T20F7.5 neto-1 ocr-1 srsy-2 T05E11.9 W05E10.5 R02E12.12 acr-14 sfxn-1.5 rga-5 pdfr-1 sqt-3 ceh-14 irld-13 srv-30 dop-3
twk-9 acy-4 egl-36 fbxa-6 C48E7.6 flp-7 nssp-64 acr-5 C55A6.6 gbb-2 C50D2.6 twk-12 dyc-1 F33G12.6 F10G2.1 gldi-9 fmi-1 twk-40 pals-16 M03C11.1 tig-2 lgc-4 cla-1 ncs-6 tkr-1
Y77E11A.16 dhs-17 Y22D7AR.12 igcm-2 T19E7.6 madf-5 nob-1 ser-1 F59B8.1 dmsr-2 Y6E2A.5 shk-1 T01A4.9 nhr-270 nlp-8 des-2 qui-1 nssp-79 sad-1 twk-10 C01G6.9 rif-1.2 linc-94 Y40B10A.9 nlp-71
flp-18 ZK470.1 srbc-62 C01G5.25 F57C9.6 acs-24 Y54G11A.1 C34B4.3 F08G5.19 sul-3 Y116F11B.7 npr-25 nlp-12 prdh-1 twk-29 nlp-1 R107.2 bus-6 dop-1 F49B2.6 C17B7.8 C14H10.2 C10A4.3 lim-7 oig-5
pdf-1 dpy-7 hlh-1 T09E11.6 M117.4 tor-2 rpy-1 nlp-68 lgc-18 srh-86 gbb-1 Y116F11B.10 R10E11.5 F34D10.4 epg-2 tag-68 tmc-1 twk-49 acc-2 C04H4.4 nssp-86 F18E9.1 B0198.3 R06A10.4 unc-3
F58H1.7 lect-2 T19D2.3 dbt-1 lin-18 lron-3 gar-2 sma-1 sfxn-5 K07D4.5 clc-9 inx-10 F32B5.7 Y6E2A.4 C25H3.20 T05C1.2 fut-1 daf-37 Y50D4B.1 K07C11.7 nhr-95 glr-2 lron-9 crb-1 Y37E11AL.1
W05B10.4 npr-13 srt-49 gon-1 F40G12.6 del-1 AH9.6 gogo-1 best-22 sol-2 ythc-2 syg-2 F45H10.2 glam-2 Y105E8B.9 ser-4 M7.12 vab-1 inx-18 B0563.7 glb-20 F22F4.4 rrc-1 T05C12.11 kvs-5
K08C7.1 ckr-2 klp-4 rfs-1 F18C5.10 rab-37 acr-7 T10H10.2 exp-2 mab-9 R05G9.5 lst-5 lgc-58 lgc-50 add-1 F11C7.6 glb-4 txt-14 asm-1 glb-6 lron-5 taf-7.1 gpx-8 col-153 oct-2
frpr-17 sel-7 Y57G11C.29 ptb-1 hrg-11.4 Y41G9A.6 nlp-35 unc-58 nnt-1 nlp-15 mpz-1 srh-171 C17H11.1 Y67H2A.9 lgc-49 F33A8.7 F35F10.14 sre-6 glb-23 Y44A6D.3 glt-1 Y34B4A.10 lpr-3 egl-23 glb-16
dec-7 ttr-1 sphr-1 fbxa-46 asic-1 flp-9 mig-17 pals-30 nmur-1 cle-1 K01A2.4 ral-1 nssp-2 gpc-1 K01A2.3

Identifier: WBbt:0004782
Parent terms: is a GLR
